Organism: Homo sapiens
Source: miEAA, NPInter mature

microRNAs (88):
hsa-miR-106a-3p, hsa-miR-106b-3p, hsa-miR-10b-3p, hsa-miR-1178-3p, hsa-miR-1200, hsa-miR-1248, hsa-miR-1278, hsa-miR-1305, hsa-miR-130a-3p, hsa-miR-130b-3p, hsa-miR-137-3p, hsa-miR-140-3p, hsa-miR-141-3p, hsa-miR-15a-3p, hsa-miR-15b-3p, hsa-miR-16-1-3p, hsa-miR-195-3p, hsa-miR-196a-3p, hsa-miR-202-3p, hsa-miR-20b-3p, hsa-miR-214-3p, hsa-miR-23a-3p, hsa-miR-25-3p, hsa-miR-29b-2-5p, hsa-miR-29c-3p,
hsa-miR-301a-3p, hsa-miR-301b-3p, hsa-miR-302a-3p, hsa-miR-302b-3p, hsa-miR-302d-3p, hsa-miR-302e, hsa-miR-3065-3p, hsa-miR-3120-3p, hsa-miR-3149, hsa-miR-3182, hsa-miR-32-3p, hsa-miR-34a-3p, hsa-miR-363-3p, hsa-miR-3666, hsa-miR-367-3p, hsa-miR-371a-3p, hsa-miR-372-3p, hsa-miR-373-3p, hsa-miR-412-3p, hsa-miR-424-3p, hsa-miR-4256, hsa-miR-4257, hsa-miR-4261, hsa-miR-4295, hsa-miR-4324,
hsa-miR-454-3p, hsa-miR-455-3p, hsa-miR-488-3p, hsa-miR-494-3p, hsa-miR-496, hsa-miR-497-3p, hsa-miR-500a-3p, hsa-miR-513b-5p, hsa-miR-513c-5p, hsa-miR-514b-3p, hsa-miR-518c-3p, hsa-miR-519d-3p, hsa-miR-520a-3p, hsa-miR-520a-5p, hsa-miR-520b-3p, hsa-miR-520c-3p, hsa-miR-520d-5p, hsa-miR-520e-3p, hsa-miR-525-3p, hsa-miR-526b-3p, hsa-miR-545-3p, hsa-miR-548b-3p, hsa-miR-548p, hsa-miR-555, hsa-miR-574-3p,
hsa-miR-609, hsa-miR-614, hsa-miR-634, hsa-miR-6838-5p, hsa-miR-758-3p, hsa-miR-761, hsa-miR-762, hsa-miR-769-3p, hsa-miR-891b, hsa-miR-92a-1-5p, hsa-miR-92b-3p, hsa-miR-93-3p, hsa-miR-944

microRNA set: GRAMD3
